regulation of branching involved in ureteric bud morphogenesis
Homo sapiens, Harmonizome dataset GO Biological Process Annotations

Any process that modulates the rate, frequency or extent of branching involved in ureteric bud morphogenesis, the process in which the branching structure of the ureteric bud is generated and organized. The ureteric bud is an epithelial tube that grows out from the metanephric duct. The bud elongates and branches to give rise to the ureter and kidney collecting tubules. (Gene Ontology, GO_0090189)

Link: http://amigo.geneontology.org/amigo/term/GO:0090189
Set type: biological process
Association: gene-biological process associations from curated gene annotations
Measurement: association by literature curation

Genes (23):
- LGR4 (leucine rich repeat containing G protein-coupled receptor 4)
- VEGFA (vascular endothelial growth factor A)
- HNF1B (HNF1 homeobox B)
- PAX2 (paired box 2)
- TACSTD2 (tumor associated calcium signal transducer 2)
- SIX2 (SIX homeobox 2)
- TGFB1 (transforming growth factor beta 1)
- GDNF (glial cell derived neurotrophic factor)
- HOXB7 (homeobox B7)
- SOX8 (SRY-box transcription factor 8)
- BMP4 (bone morphogenetic protein 4)
- PAX8 (paired box 8)
- AGTR2 (angiotensin II receptor type 2)
- SIX1 (SIX homeobox 1)
- SIX4 (SIX homeobox 4)
- AGT (angiotensinogen)
- NOG (noggin)
- SMO (smoothened, frizzled class receptor)
- MAGED1 (MAGE family member D1)
- LHX1 (LIM homeobox 1)
- WNT2B (Wnt family member 2B)
- SOX9 (SRY-box transcription factor 9)
- GREM1 (gremlin 1, DAN family BMP antagonist)
